microRNA set: NONHSAG014277
Species: Homo sapiens
Database: miEAA, NPInter mature

microRNAs (9):
- hsa-miR-5688
- hsa-miR-30e-3p
- hsa-miR-30b-3p
- hsa-miR-30d-3p
- hsa-miR-216a-3p
- hsa-miR-141-3p
- hsa-miR-543
- hsa-miR-495-3p
- hsa-miR-200a-5p
